Disease: hereditary hemophagocytic lymphohistiocytosis
Species: Homo sapiens
Database: GenCC gene-disease validity submissions
Identifier: MONDO:0015541

Genes (6):
- NBAS (NBAS subunit of NRZ tethering complex): strong (autosomal recessive, PanelApp Australia) PMID:31761904 PMID:35902954
- PRF1 (perforin 1): supportive (autosomal recessive, Orphanet) PMID:11179007
- RHOG (ras homolog family member G): moderate (autosomal recessive, PanelApp Australia) PMID:33513601
- STX11 (syntaxin 11): supportive (autosomal recessive, Orphanet) PMID:11179007
- STXBP2 (syntaxin binding protein 2): supportive (autosomal recessive, Orphanet) PMID:11179007
- UNC13D (unc-13 homolog D): supportive (autosomal recessive, Orphanet) PMID:11179007
